# S-box iModulon

Organism: Bacillus subtilis 168
Source: iModulonDB, dataset modulome
Method: independent component analysis of an RNA expression compendium
Expression variance explained: 1.06%

Member genes:
- yitJ (BSU_11010): bifunctional homocysteine S-methyltransferase/5,10-methylenetetrahydrofolate reductase [Amino acid transport and metabolism]
- metI (BSU_11870): O-succinylhomoserine lyase (L-cysteine, H2S, methanethiol, elimination) [Amino acid transport and metabolism]
- metC (BSU_11880): cystathionine beta-lyase
- metE (BSU_13180): methionine synthase [Amino acid transport and metabolism]
- mtnA (BSU_13550): 5-methylthioribose-1-phosphate isomerase [Amino acid transport and metabolism]
- mtnK (BSU_13560): 5-methylthioribose kinase [Nucleotide transport and metabolism]
- mtnU (BSU_13570): omega-amidase [Function unknown]
- mtnE (BSU_13580): glutamine transaminase [Amino acid transport and metabolism]
- mtnW (BSU_13590): 2,3-diketo-5-methylthiopentyl-1-phosphate enolase [Carbohydrate transport and metabolism]
- mtnX (BSU_13600): 2-hydroxy-3-keto-5-methylthiopentenyl-1-phosphate phosphatase [Amino acid transport and metabolism]
- mtnB (BSU_13610): methylthioribulose-1-phosphate dehydratase [Amino acid transport and metabolism]
- mtnD (BSU_13620): 1,2,-dihydroxy-3-keto-5-methylthiopentene dioxygenase [Function unknown]
- yoaB (BSU_18540): 2-oxoglutarate permease (proton symporter) [Amino acid transport and metabolism]
- yoaC (BSU_18550): unknown [Carbohydrate transport and metabolism]
- yoaD (BSU_18560): unknown [Amino acid transport and metabolism]
- yoaE (BSU_18570): formate dehydrogenase [Energy production and conversion]
- yoyD (BSU_19579): unknown [Function unknown]
- serA (BSU_23070): phosphoglycerate dehydrogenase [Amino acid transport and metabolism]
- thrB (BSU_32240): homoserine kinase [Amino acid transport and metabolism]
- thrC (BSU_32250): threonine synthase [Amino acid transport and metabolism]
- hom (BSU_32260): homoserine dehydrogenase (NADPH) [Amino acid transport and metabolism]
- yxjH (BSU_38950): putative methionine synthase [Amino acid transport and metabolism]
- yxjG (BSU_38960): putative methionine synthase

Regulator: S-box
Category: AA/Nucleotide Metabolism
Overlap with the known regulon: precision 65%, recall 58%
